Disease: Bosch-Boonstra-Schaaf optic atrophy syndrome
Species: Rattus norvegicus
Database: Alliance of Genome Resources disease annotations
Description: A syndrome characterized by delayed development, moderate intellectual disability, and optic atrophy that has material basis in heterozygous mutation in the NR2F1 gene on chromosome 5q15.
Identifier: DOID:0112226
Synonyms: BBSOAS; NR2F1-RELATED CONDITION; NR2F1-RELATED DISORDERS; optic atrophy-intellectual disability syndrome
Parent terms: is a autosomal dominant disease; is a syndromic intellectual disability; is a syndrome; is a Hereditary Optic Atrophies; is a Developmental Disabilities
Evidence codes: IEA electronic annotation

Associated genes (1):
- Nr2f1 (nuclear receptor subfamily 2, group F, member 1): implicated via orthology, IEA based on NR2F1 (Hsa), Nr2f1 (Mmu)
